Organism: Rattus norvegicus
Source: miEAA, GO Annotations indirect mature

microRNAs (7):
rno-miR-150-5p rno-miR-193b-3p rno-miR-203a-3p rno-miR-208a-3p rno-miR-29a-3p rno-miR-29b-3p rno-miR-34a-3p

microRNA set: cell chemotaxis (GO:0060326)
